Mpp2, Blood
Mus musculus, singleCellBase

Papers: Murine HSCs contribute actively to native hematopoiesis but with reduced differentiation capacity upon aging
Tissue: Blood

Markers, PMID 30561324 (4):
- Cd48 (CD48 antigen)
- Lin-c-kit
- Sca1
- Slamf1 (signaling lymphocytic activation molecule family member 1)
